microRNA set: optic nerve structural organization (GO:0021633)
Species: Mus musculus
Database: miEAA, GO Annotations indirect mature

microRNAs (9):
mmu-miR-129-5p, mmu-miR-181a-5p, mmu-miR-1962, mmu-miR-335-3p, mmu-miR-344g-3p, mmu-miR-3470a, mmu-miR-485-5p, mmu-miR-760-3p, mmu-miR-879-5p
